schistosomiasis
Homo sapiens, Alliance of Genome Resources disease annotations

A parasitic helminthiasis infectious disease that involves infection of the intestine, urinary tract, skin, liver and spleen caused by multiple species of the trematode fluke of the genus Schistosoma. The symptoms include fever, chills, nausea, abdominal pain, diarrhea, malaise, myalgia, liver and spleen enlargement, rash and hematuria.

Identifier: DOID:1395
Synonyms: bilharziases; Bilharziasis; Katayama Fever; schistosomiases
Parent terms: is a fasciolopsiasis
Child terms with annotated genes: intestinal schistosomiasis (7); urinary schistosomiasis (4)
Evidence codes: IAGP association of genotype and phenotype; IDA direct assay; IEA electronic annotation; IEP expression pattern

Associated genes (4):
- BUD31 (BUD31 spliceosome associated protein): marker via orthology, IEA based on Bud31 (Rno)
- HLA-DRB1 (major histocompatibility complex, class II, DR beta 1): implicated, IAGP PMID:16709874
- KRT18 (keratin 18): marker, IEP PMID:21357724
- SERPINF1 (serpin family F member 1): implicated, IDA PMID:9038736

Further genes annotated to more specific terms (11):
- CD1D (CD1d molecule)
- CD86 (CD86 molecule)
- CTLA4 (cytotoxic T-lymphocyte associated protein 4)
- HLA-DQA1 (major histocompatibility complex, class II, DQ alpha 1)
- IHH (Indian hedgehog signaling molecule)
- IL13 (interleukin 13)
- IL33 (interleukin 33)
- IL5 (interleukin 5)
- MIR223 (microRNA 223)
- PDCD1 (programmed cell death 1)
- STAT6 (signal transducer and activator of transcription 6)
